# Trandolapril Metabolism Pathway

Organism: Mus musculus
Source: PathWhiz, Enrichment Map gene sets
Note: members projected from human orthologs

Genes (1):
- Ace (angiotensin I converting enzyme)

Identifier: PW000575
